Disease: essential tremor 5
Species: Rattus norvegicus
Database: Alliance of Genome Resources disease annotations
Description: An essential tremor that has material basis in heterozygous mutation in the TENM4 gene on chromosome 11q14.1.
Identifier: DOID:0111432
Synonyms: ETM5; hereditary essential tremor 5; TENM4-RELATED CONDITION
Parent terms: is a autosomal dominant disease; is a essential tremor
Evidence codes: IEA electronic annotation

Associated genes (1):
- Tenm4 (teneurin transmembrane protein 4): implicated via orthology, IEA based on TENM4 (Hsa)
